Gene set: KE-39
Species: Homo sapiens
Database: Enrichr library DepMap CRISPR GeneDependency CellLines 2023
Set type: genes whose CRISPR knockout reduces the fitness of a cancer cell line
Resource: https://depmap.org/

Genes (620):
AARS2, ABHD15, ABRAXAS1, ACACA, ACAD9, ADAT3, ADSS2, AHCYL1, AHR, AIFM1, ALG10B, ALG6, AMBRA1, AMY2A, ANAPC13, ANKRD49, AP1B1, AP1G1, AP3B1, AQP7, ARF1, ARHGAP11A, ARL4D, ARL8B, ARMC5,
ARNT, ASF1B, ASH2L, ASPM, ATIC, ATP2B1, ATP5ME, ATP5PF, ATP5PO, ATP7A, ATPAF2, ATXN10, AURKAIP1, BAP1, BBLN, BCS1L, BIRC6, BOLA3, BRD9, BRMS1, BTAF1, C18ORF21, C1QBP, C9orf78, CACYBP,
CAD, CAND1, CARM1, CASC3, CCDC12, CCDC142, CCDC77, CCDC78, CCNF, CCP110, CD276, CDIN1, CDK2AP2, CEBPB, CENPX, CEP135, CEP152, CEP350, CEP43, CEP85, CEP97, CFAP410, CHKA, CHTF18, CIMAP3,
CIP2A, CKS2, CLPB, CLTCL1, CNIH4, CNPY2, COA3, COA5, COA6, COA7, COG2, COG4, COIL, COP1, COQ10B, COQ5, COQ7, COX10, COX11, COX14, COX4I1, COX5B, COX6C, COXFA4, CPD,
CRYGD, CS, CSDE1, CSH2, CTDNEP1, CTNNB1, CTTN, CUX1, CWC25, CYB5B, CYC1, DARS2, DCAF15, DCTN1, DDA1, DDN, DDX1, DDX19A, DDX28, DET1, DHODH, DHX35, DHX40, DIDO1, DNAI7,
DNAJA1, DNAJB11, DNAJB6, DOLPP1, DPH6, DPY30, DROSHA, DUXA, DYRK1A, EARS2, ECSIT, EFR3A, EGR1, EHMT2, EIF4E2, EIF5AL1, EIF5B, ELAVL1, ELOF1, EMC1, EMC4, EMC6, ENPP7, ENSA, EPC2,
ERAL1, ERBB2, EXOC2, EXOC7, EXT1, FAAP100, FAAP24, FAM50A, FANCA, FANCC, FANCD2, FANCF, FANCG, FANCI, FANCL, FANCM, FARS2, FASN, FBXO11, FCHO2, FEM1B, FH, FOSL1, FOXA2, FOXO3B,
FOXRED1, FPGS, FUBP1, FURIN, GADD45GIP1, GART, GATB, GATC, GCSH, GFM1, GFM2, GIGYF1, GIGYF2, GLMN, GLRX5, GOLGA6B, GOLGA6D, GOLGA8N, GPATCH1, GPR137C, GRHL2, GSTA2, GTPBP10, GTPBP8, H2AC21,
H2AC25, H2AC7, H2AC8, H3C4, HAPSTR1, HARS2, HDAC4, HEATR6, HIGD1B, HIGD2A, HNF1A, HNF1B, HNRNPA1L2, HNRNPD, HOXC9, HSD17B10, HSF1, HSP90AA1, HSP90AB1, HUS1, HYCC2, IBA57, IFNLR1, IGF1R, IL6ST,
IMPDH2, INHBE, INTS10, INTS14, INTS15, IREB2, IRS1, ISCA1, ITGA2B, ITGB5, ITPK1, JAK1, JMJD6, KAT2A, KAT7, KATNB1, KBTBD2, KCTD10, KDM8, KIAA1143, KIF15, KIF18B, KIFAP3, KIFBP, KLF5,
KLHL27, KLK9, KNTC1, KPNA2, KPNA4, KRABD5, KRAS, KRTAP4-9, KRTAP5-3, LARS2, LEMD2, LENG1, LENG8, LGALS9, LGALS9B, LIFR, LIG1, LIG3, LIMD2, LRRC37A2, LRRC37B, LST1, LYRM2, MAF1, MAFF,
MALSU1, MAPKAP1, MAPRE1, MARK2, MARVELD3, MATR3, MBD3, MBTPS2, MCMBP, MED10, MED19, MED23, MED24, MED25, MED7, METTL1, METTL17, MFSD11, MICOS10, MICOS13, MIOS, MIX23, MLX, MMACHC, MMGT1,
MPDU1, MPI, MPV17L2, MRE11, MRM2, MRM3, MRPL1, MRPL11, MRPL12, MRPL14, MRPL16, MRPL17, MRPL18, MRPL2, MRPL20, MRPL23, MRPL24, MRPL28, MRPL3, MRPL40, MRPL42, MRPL44, MRPL46, MRPL47, MRPL50,
MRPL51, MRPL52, MRPL54, MRPL58, MRPL9, MRPS15, MRPS17, MRPS18B, MRPS2, MRPS25, MRPS27, MRPS30, MRPS31, MRPS33, MRPS35, MRPS6, MRPS7, MRPS9, MT1G, MT2A, MTERF3, MTFMT, MTG1, MTHFD1, MTMR6,
MTO1, MTR, MTRF1L, MUS81, NAA35, NAMPT, NARS2, NASP, NDE1, NDUFA1, NDUFA10, NDUFA13, NDUFA2, NDUFA6, NDUFA8, NDUFAF2, NDUFAF4, NDUFAF6, NDUFB11, NDUFB4, NDUFB5, NDUFB6, NDUFB8, NDUFC1, NDUFS1,
NDUFS2, NDUFS3, NEK1, NFE2L3, NIBAN2, NIPBL, NME2, NME6, NOA1, NR2C2AP, NRBF2, NSMCE1, NSMCE2, NSRP1, NSUN4, NUBPL, NUCKS1, NUP37, NUP58, NXT1, OR10A4, OR4C46, OR4K1, OR4N2, OR8A1,
OST4, OTUD5, PAFAH1B2, PAK6, PAN2, PARL, PARS2, PBX2, PCNT, PDCD5, PDCL3, PDS5A, PDZK1, PFAS, PGM3, PIAS1, PIK3CA, PIK3R4, PITRM1, PNISR, POLG, POLG2, POLR2M, POM121, PPA2,
PPCDC, PPCS, PPIH, PPP2R2A, PPP6C, PPP6R3, PRCC, PROCA1, PRORP, PRPF39, PSMG1, PTBP1, PTCD1, PTDSS1, PTGES3, PTK2, PTTG1, PYURF, QRSL1, RAB10, RAB11A, RAB14, RAB6A, RABIF, RALBP1,
RALGAPA1, RARS2, RBFA, RBM10, RBM12, RBM15, RBSN, RCC1L, RCC2, REV3L, REXO2, RFK, RFX5, RGPD4, RICTOR, RMND1, RNASEH2A, RNASEH2C, RNF168, RPIA, RPRD2, RPUSD4, RSRC2, RTN4IP1, RTTN,
SACK1D, SCO1, SDHAF1, SDHAF2, SDHB, SH3BGRL3, SHC1, SHLD2, SINHCAF, SLC20A1, SLC25A26, SLC25A28, SLC25A38, SLC25A51, SLC2A1, SLC30A9, SLC38A2, SLC39A10, SLC3A2, SLC4A7, SLC7A1, SLC7A5, SMARCD1, SMIM7, SMS,
SNRNP48, SNRPA, SOX5, SP1, SPATA31A7, SPCS1, SPINT1, SREBF1, SREK1, SRSF9, SSH1, SSX3, ST6GALNAC1, STAT3, STIP1, STT3A, STX4, STXBP3, SUPT20H, SUPT3H, SUPT7L, SUZ12, SVBP, TACC3, TADA1,
TAF11, TAF13, TAF5L, TAF6L, TAF9, TAFAZZIN, TBKBP1, TBX3, TCERG1, TCF7L2, TEAD3, TEDC1, TEDC2, TEFM, TEX44, TFAP4, TFB1M, THAP5, THRAP3, TIMM17A, TIMMDC1, TIPRL, TKT, TMEM11, TMEM181,
TMEM242, TMEM97, TNPO1, TPRKB, TRAF2, TRIP13, TRIT1, TRMT10C, TRMT61A, TRNAU1AP, TSC22D2, TSEN34, TUBB4B, TUBD1, TUBE1, TUBG2, TUFM, TWNK, UBA5, UBA6, UBE2G1, UBE2Z, UBFD1, UBR5, UCHL5,
UFC1, UFL1, UFM1, UGP2, UMPS, UQCC1, UQCC2, UQCC3, UQCR10, UQCR11, UQCRB, UQCRQ, USP1, USP17L10, USP32, UXS1, VCF2, VCL, VCPIP1, VEZT, VMA21, VPS45, VPS53, VPS54, VTI1B,
WAPL, WARS2, WDR4, WDR48, WDR73, WDR83OS, WRAP73, XRCC1, YAP1, YME1L1, ZBTB7A, ZDHHC18, ZFX, ZMYND8, ZNF143, ZNF284, ZNF593, ZNF730, ZNF91, ZSCAN20
